Compound: Pitavastatin calcium
Species: Homo sapiens
Database: DSigDB
Evidence: approved drug, PubChem bioassay activity

Targets (1):
- HMGCR (3-hydroxy-3-methylglutaryl-CoA reductase)
